Gene list: cytokinesis, site selection (GO:0007105)
Species: Saccharomyces cerevisiae
Database: YeastEnrichr library GO Biological Process 2018
Set type: genes annotated to a Gene Ontology biological process

Genes (9):
DMA2 SHS1 PKC1 RHO1 CDC11 VHS2 SPR28 RTS1 DMA1
